Relations of Saccharomyces cerevisiae FBP1 in curated interaction databases, through Pathway Commons

FBP1 interacts with CCT5 (IntAct) [PMID 19536198]; GSM1 (IntAct/BioGRID) [PMID 18719252]; MDH2 (BioGRID) [PMID 12730240]; MRM1 (IntAct) [PMID 16554755]; PEX5 (BioGRID) [PMID 16007078]; SSA1 (IntAct/BioGRID) [PMID 19536198, 20513352]; UFD1 (IntAct) [PMID 16554755].